bowed ulna
Mus musculus (genes given as human orthologs), Harmonizome dataset MPO Gene-Phenotype Associations

Bending of the diaphysis (shaft) of the ulna. (Human Phenotype Ontology, HP_0003031)

Link: http://www.informatics.jax.org/searches/Phat.cgi?id=MP:0004361
Set type: phenotype
Association: gene-phenotype associations from phenotyping studies of knockout mice
Measurement: association by various assays depending on phenotype

Genes (12):
- IL6ST (interleukin 6 cytokine family signal transducer)
- HOXD13 (homeobox D13)
- AMER1 (APC membrane recruitment protein 1)
- CCN2 (cellular communication network factor 2)
- FGFR3 (fibroblast growth factor receptor 3)
- CHKB (choline kinase beta)
- SMPD3 (sphingomyelin phosphodiesterase 3)
- GLI3 (GLI family zinc finger 3)
- SOX9 (SRY-box transcription factor 9)
- EVX2 (even-skipped homeobox 2)
- SC5D (sterol-C5-desaturase)
- PHOSPHO1 (phosphoethanolamine/phosphocholine phosphatase 1)
